# ribonucleoside-diphosphate reductase complex

Organism: Xenopus tropicalis
Source: Gene Ontology annotations
Aspect: cellular component
Evidence codes: IBA biological aspect of ancestor; IEA electronic annotation

An enzyme complex composed of 2-4 or more subunits, which usually contains nonheme iron and requires ATP for catalysis. Catalyzes the formation of 2'-deoxyribonucleoside diphosphate from ribonucleoside diphosphate, using either thioredoxin disulfide or glutaredoxin disulfide as an acceptor.

Genes annotated directly (1):
- rrm1 (ribonucleotide reductase M1): part of, IEA; IBA

Identifier: GO:0005971
Synonyms: ribonucleotide reductase complex; RNR complex
Parent terms: is a oxidoreductase complex; part of cytosol
